NELF complex
Drosophila melanogaster, Gene Ontology annotations

A complex of five proteins, designated NELF-A, -B, -C, -D, and -E in human, that can physically associate with RNP polymerase II to induce transcriptional pausing.

Identifier: GO:0032021
Synonyms: negative elongation factor complex
Parent terms: is a transcription elongation factor complex
Aspect: cellular component
Evidence codes: IBA biological aspect of ancestor; IEA electronic annotation; IPI physical interaction

Genes annotated directly (4):
- Nelf-A (Negative elongation factor A): part of, IPI PMID:15741180; IPI with TH1 PMID:20534440; IBA
- NELF-B (NELF-B): part of, IPI PMID:15741180; IPI with TH1 PMID:20534440; IBA
- Nelf-E (Negative elongation factor E): part of, IPI PMID:15741180; IPI with TH1 PMID:20534440; IEA; IBA
- TH1 (TH1): part of, IPI PMID:15741180; IPI with Nelf-E PMID:20534440; IPI with NELF-B PMID:20534440; IPI with Nelf-A PMID:20534440; 1 more
